Organism: Homo sapiens
Source: SignatureDB (Staudt laboratory)

Genes (96):
ARAP2, ARHGAP32, AUTS2, BCAT1, BCL11A, BCOR, BTBD3, NDNF, NREP, CCR9, CCRL2, CD1A, CD1B, CD200, CD93, CDK2AP1, CENPW, CHI3L2, CHST2, CKAP2, CLDN1, CMPK2, COL6A3, CORO1C, CREM, CTSL, CXXC5, DAPK1, DPPA4, DUSP2, DUSP6, EGR1, EGR3, ENC1, FLJ22536, GNB4, GSTA4, H2AC6, HPGD, HTR2B, ICOS, IDH2, IFI44L, IGF2BP3, IRAK2, ITM2A, KDM5B, KIAA1671, KLF10, LAYN, LOC100505501, LOC389831, LZTFL1, MAML3, MARCKS, MCTP1, MICAL2, NINL, NR4A2, TENM1, OPN3, P2RY1, PALLD, PDE4D, PDGFA, PLEKHA5, PLSCR1, PTPRK, RASGEF1B, RGS1, RHOBTB3, RNASE6, RPS26, RRM2, RSAD2, SATB1, SCD, SCN3A, SGK1, SMC4, SOX4, SPRED2, SPRY2, SRGAP2C, STMN1, SYTL2, TFDP2, TOX, TOX2, TPM4, TPRG1, TRAJ17, TSC22D1, TTL, ZMIZ1, ZNF711

Set: THYMIC SP CD4 TCELL GT BLOOD CD4 TCELL
